# Carbohydrate Metabolic Process (GO:0005975)

Organism: Homo sapiens
Source: Enrichr library GO Biological Process 2026
Set type: genes annotated to a Gene Ontology biological process
Resource: http://www.geneontology.org/

Genes (95):
- A4GNT (alpha-1,4-N-acetylglucosaminyltransferase)
- ADRB3 (adrenoceptor beta 3)
- AKR1B1 (aldo-keto reductase family 1 member B)
- AKR7A2 (aldo-keto reductase family 7 member A2)
- ALDH1B1 (aldehyde dehydrogenase 1 family member B1)
- ALDH2 (aldehyde dehydrogenase 2 family member)
- AMY1A (amylase alpha 1A)
- AMY1B (amylase alpha 1B)
- AMY1C (amylase alpha 1C)
- AMY2A (amylase alpha 2A)
- AMY2B (amylase alpha 2B)
- ANGPTL3 (angiopoietin like 3)
- B3GAT1 (beta-1,3-glucuronyltransferase 1)
- B3GAT2 (beta-1,3-glucuronyltransferase 2)
- B3GAT3 (beta-1,3-glucuronyltransferase 3)
- B4GALNT1 (beta-1,4-N-acetyl-galactosaminyltransferase 1)
- BPGM (bisphosphoglycerate mutase)
- CASD1 (CAS1 domain sialic acid O acetyltransferase 1)
- CHST1 (carbohydrate sulfotransferase 1)
- CHST7 (carbohydrate sulfotransferase 7)
- COQ2 (coenzyme Q2, polyprenyltransferase)
- COQ3 (coenzyme Q3, methyltransferase)
- CS (citrate synthase)
- CTBS (chitobiase)
- D2HGDH (D-2-hydroxyglutarate dehydrogenase)
- ENOSF1 (enolase superfamily member 1)
- FGGY (FGGY carbohydrate kinase domain containing)
- FUT1 (fucosyltransferase 1 (H blood group))
- FUT2 (fucosyltransferase 2 (H blood group))
- FUT3 (fucosyltransferase 3 (Lewis blood group))
- FUT4 (fucosyltransferase 4)
- FUT5 (fucosyltransferase 5)
- FUT9 (fucosyltransferase 9)
- GAL3ST3 (galactose-3-O-sulfotransferase 3)
- GAL3ST4 (galactose-3-O-sulfotransferase 4)
- GALK2 (galactokinase 2)
- GALM (galactose mutarotase)
- GALNT7 (polypeptide N-acetylgalactosaminyltransferase 7)
- GCNT3 (glucosaminyl (N-acetyl) transferase 3, mucin type)
- GCNT4 (glucosaminyl (N-acetyl) transferase 4)
- GK (glycerol kinase)
- GK2 (glycerol kinase 2)
- GK3 (glycerol kinase 3)
- GK5 (glycerol kinase 5)
- GLA (galactosidase alpha)
- GLB1 (galactosidase beta 1)
- GLO1 (glyoxalase I)
- GNPTAB (N-acetylglucosamine-1-phosphate transferase subunits alpha and beta)
- GNPTG (N-acetylglucosamine-1-phosphate transferase subunit gamma)
- GPI (glucose-6-phosphate isomerase)
- GUSB (glucuronidase beta)
- HAS3 (hyaluronan synthase 3)
- HK1 (hexokinase 1)
- IDH2 (isocitrate dehydrogenase (NADP(+)) 2)
- IDH3A (isocitrate dehydrogenase (NAD(+)) 3 catalytic subunit alpha)
- IDH3G (isocitrate dehydrogenase (NAD(+)) 3 non-catalytic subunit gamma)
- MAN1B1 (mannosidase alpha class 1B member 1)
- ME1 (malic enzyme 1)
- NAGA (alpha-N-acetylgalactosaminidase)
- NAGPA (N-acetylglucosamine-1-phosphodiester alpha-N-acetylglucosaminidase)
- NEU3 (neuraminidase 3)
- PGGHG (protein-glucosylgalactosylhydroxylysine glucosidase)
- PGM1 (phosphoglucomutase 1)
- PGM5 (phosphoglucomutase 5)
- PHKA2 (phosphorylase kinase regulatory subunit alpha 2)
- PHKG1 (phosphorylase kinase catalytic subunit gamma 1)
- PIGQ (phosphatidylinositol glycan anchor biosynthesis class Q)
- POMK (protein O-mannose kinase)
- RPE (ribulose-5-phosphate-3-epimerase)
- RPEL1 (ribulose-5-phosphate-3-epimerase like 1)
- SHPK (sedoheptulokinase)
- SIAE (sialic acid acetylesterase)
- SLC2A2 (solute carrier family 2 member 2)
- SLC2A3 (solute carrier family 2 member 3)
- SLC2A4 (solute carrier family 2 member 4)
- SLC2A5 (solute carrier family 2 member 5)
- SLC2A8 (solute carrier family 2 member 8)
- SLC35A1 (solute carrier family 35 member A1)
- SLC5A2 (solute carrier family 5 member 2)
- SPAM1 (sperm adhesion molecule 1)
- ST6GAL2 (ST6 beta-galactoside alpha-2,6-sialyltransferase 2)
- ST6GALNAC3 (ST6 N-acetylgalactosaminide alpha-2,6-sialyltransferase 3)
- ST6GALNAC4 (ST6 N-acetylgalactosaminide alpha-2,6-sialyltransferase 4)
- ST6GALNAC5 (ST6 N-acetylgalactosaminide alpha-2,6-sialyltransferase 5)
- ST6GALNAC6 (ST6 N-acetylgalactosaminide alpha-2,6-sialyltransferase 6)
- ST8SIA1 (ST8 alpha-N-acetyl-neuraminide alpha-2,8-sialyltransferase 1)
- ST8SIA2 (ST8 alpha-N-acetyl-neuraminide alpha-2,8-sialyltransferase 2)
- ST8SIA3 (ST8 alpha-N-acetyl-neuraminide alpha-2,8-sialyltransferase 3)
- ST8SIA4 (ST8 alpha-N-acetyl-neuraminide alpha-2,8-sialyltransferase 4)
- ST8SIA5 (ST8 alpha-N-acetyl-neuraminide alpha-2,8-sialyltransferase 5)
- ST8SIA6 (ST8 alpha-N-acetyl-neuraminide alpha-2,8-sialyltransferase 6)
- TALDO1 (transaldolase 1)
- TFF1 (trefoil factor 1)
- TKFC (triokinase and FMN cyclase)
- XYLB (xylulokinase)
